increased cortical endoplasmic reticulum remodeling
Schizosaccharomyces pombe, PomBase single-locus phenotype annotations

A cellular process phenotype observed in the vegetative growth phase of the life cycle in which cortical endoplasmic reticulum (ER) remodeling occurs to a greater extent than normal. Cortical ER remodeling is the dynamic spatial rearrangement of ER tubules near the cell cortex.

Identifier: FYPO:0007273
Synonyms: increased cortical endoplasmic reticulum remodeling during vegetative growth; increased cortical ER remodeling
Parent terms: is a abnormal cortical endoplasmic reticulum organization

Genes whose perturbation gives this phenotype (3):
- fhn1 (eisosome assembly protein Fhn1): fhn1delta (deletion, microscopy) PMID:32023460
- pil1 (lipid binding protein Pil1): pil1delta (deletion, microscopy) PMID:32023460; pil1-Nter (partial_amino_acid_deletion, Not assayed or wild type, microscopy) PMID:32023460
- sle1 (protein sle1): sle1delta (deletion, microscopy) PMID:32023460
